Relations of Homo sapiens PCYOX1L in MSigDB transcription factor motif sets, through Pathway Commons

PCYOX1L has its expression controlled by TCF3; ZEB1.